Organism: Homo sapiens
Source: SMPDB, Enrichment Map gene sets

Genes (8):
- GNAQ (G protein subunit alpha q)
- GNB1 (G protein subunit beta 1)
- GNG2 (G protein subunit gamma 2)
- HRH1 (histamine receptor H1)
- ITPR1 (inositol 1,4,5-trisphosphate receptor type 1)
- NFKB1 (nuclear factor kappa B subunit 1)
- PLCB1 (phospholipase C beta 1)
- PRKCB (protein kinase C beta)

Pathway: Pheniramine H1-Antihistamine Action
Identifier: SMP0056662
